tracheal dorsal trunk anterior branch primordium
Drosophila melanogaster, Alliance of Genome Resources curated wild-type expression

Anteriorly directed dorsal branch of the tracheal primordium. Fuses to the posterior branch of the dorsal trunk of the tracheal primordium of the next segment anterior to it during stage 14.

Identifier: FBbt:00000213
Synonyms: DTa
Parent terms: is a primary segmental tracheal branch primordium; part of tracheal dorsal trunk primordium

Genes expressed here (2):
- btl (breathless): (embryonic stage 14, RNA in situ) PMID:9374395; (embryonic stage 12, RNA in situ) PMID:9374395; 1 more
- trh (trachealess): (embryonic stage 11, in situ reporter) PMID:10970878; (embryonic stage 14, in situ reporter) PMID:10970878; 2 more
